# liver cancer

Organism: Xenopus tropicalis
Source: Alliance of Genome Resources disease annotations
Further genes annotated only to more specific terms: 438
Evidence codes: IEA electronic annotation

A hepatobiliary system cancer that is located in the liver.

Associated genes (62):
- acot12 (acyl-CoA thioesterase 12): implicated via orthology, IEA based on Acot12 (Rno)
- vegfb (vascular endothelial growth factor B): marker via orthology, IEA based on VEGFA (Hsa)
- tgfbr2 (transforming growth factor beta receptor 2): marker via orthology, IEA based on Tgfbr2 (Rno)
- iqsec1 (IQ motif and Sec7 domain 1): implicated via orthology, IEA based on IQSEC1 (Hsa)
- cks1b (CDC28 protein kinase regulatory subunit 1B): implicated via orthology, IEA based on CKS1 (Sce)
- slc3a2 (solute carrier family 3 (amino acid transporter heavy chain), member 2): marker via orthology, IEA based on Slc3a2 (Rno)
- chuk (component of inhibitor of nuclear factor kappa B kinase complex): implicated via orthology, IEA based on CHUK (Hsa)
- serpina10 (serpin peptidase inhibitor, clade A (alpha-1 antiproteinase, antitrypsin), member 10): marker via orthology, IEA based on Serpina10 (Rno)
- cxcr4 (C-X-C motif chemokine receptor 4): implicated via orthology, IEA based on CXCR4 (Hsa)
- pcna (proliferating cell nuclear antigen): marker via orthology, IEA based on Pcna (Rno)
- vegfa (vascular endothelial growth factor A): marker via orthology, IEA based on VEGFA (Hsa)
- map2k7 (mitogen-activated protein kinase kinase 7): marker via orthology, IEA based on MAP2K7 (Hsa)
- fbxw7 (F-box and WD repeat domain containing 7): marker via orthology, IEA based on FBXW7 (Hsa)
- ddr2 (discoidin domain receptor tyrosine kinase 2): implicated via orthology, IEA based on DDR2 (Hsa)
- pmp22 (peripheral myelin protein 22): marker via orthology, IEA based on Pmp22 (Rno)
- cxcl12 (C-X-C motif chemokine ligand 12): marker via orthology, IEA based on CXCL12 (Hsa)
- mre11 (MRE11 homolog, double strand break repair nuclease): implicated via orthology, IEA based on MRE11 (Sce)
- fgfr1 (fibroblast growth factor receptor 1): marker via orthology, IEA based on FGFR1 (Hsa)
- slc7a5 (solute carrier family 7 member 5): marker via orthology, IEA based on Slc7a5 (Rno)
- gpt2 (glutamic-pyruvate transaminase (alanine aminotransferase) 2): marker via orthology, IEA based on GPT2 (Hsa)
- ikbkg (inhibitor of nuclear factor kappa B kinase subunit gamma): implicated via orthology, IEA based on IKBKG (Hsa)
- setd2 (SET domain containing 2): marker via orthology, IEA based on SETD2 (Hsa)
- cxcl8b.2 (C-X-C motif chemokine ligand 8b gene 2): implicated via orthology, IEA based on CXCL8 (Hsa)
- LOC100496047 (F-box/WD repeat-containing protein 7): marker via orthology, IEA based on FBXW7 (Hsa)
- errfi1 (ERBB receptor feedback inhibitor 1): marker via orthology, IEA based on Errfi1 (Rno)
- ccnd1 (cyclin D1): marker via orthology, IEA based on Ccnd1 (Rno)
- dock6 (dedicator of cytokinesis 6): implicated via orthology, IEA based on DOCK6 (Hsa)
- nras (neuroblastoma RAS viral (v-ras) oncogene homolog): implicated via orthology, IEA based on NRAS (Hsa)
- braf (B-Raf proto-oncogene, serine/threonine kinase): implicated via orthology, IEA based on BRAF (Hsa), Braf (Rno)
- LOC101734255 (F-box/WD repeat-containing protein 7): marker via orthology, IEA based on FBXW7 (Hsa)
- ccng1 (cyclin G1): implicated via orthology, IEA based on CCNG1 (Hsa)
- chd4 (chromodomain helicase DNA binding protein 4): implicated via orthology, IEA based on CHD4 (Hsa)
- slco2b1 (solute carrier organic anion transporter family member 2B1): marker via orthology, IEA based on SLCO2B1 (Hsa)
- ces2.7 (carboxylesterase 2 gene 7): marker via orthology, IEA based on Ces1d (Rno)
- daxx (death-associated protein 6): implicated via orthology, IEA based on DAXX (Hsa)
- rictor (RPTOR independent companion of MTOR, complex 2): marker via orthology, IEA based on RICTOR (Hsa)
- jak2 (Janus kinase 2 (a protein tyrosine kinase)): marker via orthology, IEA based on JAK2 (Hsa), Jak2 (Rno)
- syt13 (synaptotagmin 13): marker via orthology, IEA based on Syt13 (Rno)
- fosl2 (FOS-like antigen 2): implicated via orthology, IEA based on FOSL2 (Hsa)
- cd44 (CD44 molecule (IN blood group)): marker via orthology, IEA based on CD44 (Hsa)
- LOC108644502 (synaptotagmin-13-like): marker via orthology, IEA based on Syt13 (Rno)
- cxcl2 (C-X-C motif chemokine ligand 2): implicated via orthology, IEA based on CXCL8 (Hsa)
- hmbs (hydroxymethylbilane synthase): marker via orthology, IEA based on Hmbs (Rno)
- cxcl8a (C-X-C motif chemokine ligand 8a gene 1): implicated via orthology, IEA based on CXCL8 (Hsa)
- xrcc1 (X-ray repair complementing defective repair in Chinese hamster cells 1): marker via orthology, IEA based on XRCC1 (Hsa)
- slit2 (slit guidance ligand 2): marker via orthology, IEA based on Slit2 (Rno)
- ccnd2 (cyclin D2): marker via orthology, IEA based on CCND2 (Hsa) | implicated via orthology, IEA based on CCND2 (Hsa)
- gpc3 (glypican 3): marker via orthology, IEA based on GPC3 (Hsa)
- ccne1 (cyclin E1): marker via orthology, IEA based on Ccne1 (Rno)
- slco1b3 (solute carrier organic anion transporter family member 1B3): marker via orthology, IEA based on SLCO1B1 (Hsa)
- src (SRC proto-oncogene, non-receptor tyrosine kinase): marker via orthology, IEA based on SRC (Hsa)
- mpl (MPL proto-oncogene, thrombopoietin receptor): marker via orthology, IEA based on MPL (Hsa)
- LOC105947157 (F-box/WD repeat-containing protein 7-like): marker via orthology, IEA based on FBXW7 (Hsa)
- pole (polymerase (DNA directed), epsilon, catalytic subunit): implicated via orthology, IEA based on POL2 (Sce)
- LOC105946102 (synaptotagmin-13-like): marker via orthology, IEA based on Syt13 (Rno)
- cxcl8a.2 (C-X-C motif chemokine ligand 8a gene 2): implicated via orthology, IEA based on CXCL8 (Hsa)
- gpt (glutamic-pyruvate transaminase (alanine aminotransferase)): marker via orthology, IEA based on GPT (Hsa)
- il10 (interleukin 10): marker via orthology, IEA based on IL10 (Hsa)
- rnf43 (ring finger protein 43): marker via orthology, IEA based on RNF43 (Hsa)
- smad4 (SMAD family member 4): marker via orthology, IEA based on SMAD4 (Hsa)
- ddr1 (discoidin domain receptor tyrosine kinase 1): implicated via orthology, IEA based on DDR1 (Hsa)
- ikbkb (inhibitor of kappa light polypeptide gene enhancer in B-cells, kinase beta): implicated via orthology, IEA based on IKBKB (Hsa)

Identifier: DOID:3571
Synonyms: ca liver - primary; cancer of liver; hepatic cancer; malignant hepato-biliary neoplasm; malignant neoplasm of liver; malignant neoplasm of liver, not specified as primary or secondary
Parent terms: is a hepatobiliary system cancer; is a endocrine gland cancer; is a Liver Neoplasms
Child terms with annotated genes: liver carcinoma (465); hepatoblastoma (17)
